# pancreatic adenosquamous carcinoma

Organism: Xenopus tropicalis
Source: Alliance of Genome Resources disease annotations
Evidence codes: IEA electronic annotation

A pancreatic ductal carcinoma that derives from squamous cells and gland-like cells.

Associated genes (1):
- tgfb2 (transforming growth factor beta 2): implicated via orthology, IEA based on TGFB2 (Hsa)

Identifier: DOID:5637
Synonyms: adenosquamous carcinoma of pancreas; adenosquamous carcinoma of the pancreas
Parent terms: is a pancreatic ductal adenocarcinoma; is a adenosquamous carcinoma
